Organism: Homo sapiens
Source: miEAA, GO Annotations indirect mature

microRNAs (3):
- hsa-miR-98-5p
- hsa-miR-140-5p
- hsa-miR-484

microRNA set: regulation of cell-cell adhesion mediated by integrin (GO:0033632)
